Hyperinsulinemic hypoglycemia familial 2
Homo sapiens, Enrichr library Rare Diseases AutoRIF ARCHS4 Predictions

Set type: genes associated with a disease
Resource: https://amp.pharm.mssm.edu/geneshot/

Genes (200):
LRP5, ANGPTL3, UGT2A3, ALDH4A1, ABCC2, ITIH1, APOM, DQX1, SCGN, HNF4A, EHHADH, ACAA2, SERPIND1, ITIH3, SERPINA4, MST1P2, RBP4, A1CF, SERPINA1, HLF, SERPINA5, KCNK16, MLXIPL, NR1H4, IGSF1,
FXYD2, PLA2G12B, PRODH2, COL27A1, PROC, SERPINA11, EPHX2, APOA2, HPR, RP11-404G16.2, SMLR1, UGT2B7, ASGR2, FTCD, MAT1A, ABCC6P1, RGN, VTN, RP11-903H12.5, FGA, CP, CES2, SLC39A14, KHK, CYP4F12,
PTPRH, CFI, F10, INS, A2M, PTPN3, ENTPD5, MTTP, APOC4-APOC2, PIPOX, HGFAC, ABCB4, ADH6, F2, SLC7A2, NR1I2, IAPP, ABCG8, SLC28A1, HPD, PAH, EPS8L3, TMED6, ORM1, SARDH,
RP11-407N17.3, ARSL, SERPINF2, APOA5, AGFG2, AGT, HGD, FABP1, TM4SF5, F5, DUSP9, SLC5A9, FMO5, ACY1, FGFR4, C3, SLC30A8, MOGAT2, ANG, ALB, C2, EPB41L4B, ADH1C, G6PC1, BAAT,
C8A, CMBL, GLYCTK, TMEM181, FGB, OTC, TOM1L1, CRYAA, SEC16B, EML4, ASGR1, ORM2, FGL1, POR, APOB, ARHGEF16, SAA4, APOC1, HAO1, TRIM15, VIL1, GCKR, GJB1, APOH, F7,
SERPINC1, SLC37A4, HYAL1, SELENOP, HADH, G6PC2, MAN1A1, ACOX1, CEACAM1, CPB2, SHISAL2B, SEMA4G, AMBP, RRBP1, PIGZ, MATN3, ABCG5, SLC13A5, MST1, GPT2, PLG, MBL2, HPN, DHRS2, C4B_2,
CASR, C2orf72, TF, SLC38A3, EPCAM, CREB3L3, C4A, ITIH2, CYP4F2, PCSK1, C5, ERBB3, PCSK6, RNF128, PCK2, ACAT1, INHBC, SEPHS2, NOTUM, EPS8L2, AGXT, CHDH, ACOX2, SLC17A4, GPC3,
NAT2, APOC3, INS-IGF2, BPIFB2, CFB, PFKFB2, FGG, CYP2C18, PCK1, ERO1B, MAFA, ADCYAP1, CYP2C9, SLC7A8, ABCC6, NR0B2, F11, AHSG, PDX1, TMEM37, RAB17, SLC39A5, UGT2B10, SERPINA7, KNG1
